congenital disorder of glycosylation Ig
Xenopus tropicalis, Alliance of Genome Resources disease annotations

A congenital disorder of glycosylation I that is characterized by facial dysmorphism (prominent forehead, large ears, thin upper lip), generalized hypotonia, feeding difficulties, moderate to severe developmental delay, progressive microcephaly, frequent upper respiratory tract infections due to impaired immunity with decreased immunoglobulin levels, and decreased coagulation factors and has material basis in homozygous or compound heterozygous mutation in the gene encoding dolichyl-P-mannose:Man-7-GlcNAc-2-PP-dolichyl-alpha-6-mannosyltransferase on chromosome 22q13.

Identifier: DOID:0080559
Synonyms: ALG12-congenital disorder of glycosylation; ALG12-RELATED DISORDER; CDG1G; CDG Ig; CDGIg; congenital disorder of glycosylation 1g
Parent terms: is a congenital disorder of glycosylation type I; is a autosomal recessive disease
Evidence codes: IEA electronic annotation

Associated genes (1):
- alg12 (ALG12, alpha-1,6-mannosyltransferase): implicated via orthology, IEA based on ALG12 (Hsa)
